Factor: Gata6 (GATA binding protein 6)
Organism: Mus musculus
Source: ChIP-Atlas target genes
Method: ChIP-seq peaks within 1 kb of the transcription start site, averaged over public experiments; at most 1,000 genes are listed

Genes ranked by mean peak score (995):
Ttc32, Got1, Sspn, Npc2, Isca2, Tcf3, Smim11, Ctcf, Syt8, Spink4, Asmt, Spty2d1, Slc25a23, C3ar1, Arid1a, Pgk1, Pik3r2, Atg4d, Oasl1, Fbxo11, Scrn2, Tedc2, Sde2, Rab8b, Gdpd1,
Atf3, Ticam1, Gata6, Mrps17, Bod1, Krt15, Runx1t1, Serpinh1, Mon1b, Tmpo, Guca2a, Cox7a1, Dnajb6, Glipr1, Cdca7, Dynap, Pou5f1, Zfpm1, Calm2, Sh3tc1, Cpox, Srsf1, Pcgf1, Nup35, Dux,
Ints2, Stam, Fbxo42, Map3k2, Rdm1, Man1b1, Lrpap1, Tmem229a, Ublcp1, Vps37c, Pkhd1l1, Zfp729b, Cish, Tnnt3, Rabgef1, Sox12, Lsm4, Ccng2, Asxl3, Sack1d, Spata31e2, Sp5, Cln8, Emb, Lims1,
Erc1, Tigar, Pde4b, Zfp426, Lad1, Smim3, Fgfr3, Zfyve27, Upp1, Runx1, Ugt1a6b, Bcar3, Ccdc50, Tmx4, Cryab, Smad5, Zkscan1, Fktn, Alpk3, Hnrnph1, Gcnt2, Galk2, Cops2, Ap5s1, Ugt1a6a,
Eif4ebp2, Mphosph6, Mon2, Ccdc68, Cdk5r2, Gse1, Mcc, Fam20b, Adpgk, Tmem267, Lcmt1, Cdipt, Gmps, Pbld2, Hnrnph3, Ddx19a, Fam110d, Dmkn, Lrrc8d, Eda2r, Zdhhc24, Actn3, Tnk2, Rpia, Rgs12,
Cuedc2, Sfi1, Rab5a, Cyrib, Stfa3, Olr1, Ifitm1, Por, Vkorc1l1, Arhgef10l, Steap3, Clcn3, Igsf6, Otx2, Matcap1, Gpx4, Atp9a, Spata4, Ralgapb, Stk40, Il22ra1, Ndufa9, Zfp707, Zbtb39, Hoxd8,
Rasal1, Pacsin2, Cs, Mphosph8, Pkdcc, Mogat2, Lce6a, Galnt10, Ak1, Bcdin3d, Nlrp6, Arsa, Plin3, Tex30, Cab39, Pprc1, Eif3d, Nr3c1, Cd274, Eftud2, Dnaaf19, Mrps14, Serinc2, Nppb, Fam151a,
Mdm2, Psmb2, Sh3d19, Aldh3a2, Ap1m1, Top2a, St6gal1, Tut4, Fth1, Ubqln1, Epb41l5, Tmem17, Serpina3g, Phykpl, Erln, Tal1, Rnpc3, Mfhas1, Zfp609, Mrgpre, Vrtn, Casp14, Akr1b1, Mrps18c, Helq,
Clcn5, Syne3, Ddah1, Hmbs, Fpgs, Acaa2, Fdx1, Loxl2, Gorasp2, Atl2, Nfe2, Gm45871, Traip, Fem1al, Slc52a3, Zfp655, Vkorc1, Nrl, Aebp2, Edn1, Relt, Psmc6, Lin28a, Gdpd5, Gga1,
Zfp524, Fiz1, Hes1, Myh14, Ehbp1l1, Hrh1, Tars1, Sofu1, Fam178b, Ing1, C9, Tango2, Zranb1, Hnrnpl, Prelid2, Pop7, Bin1, Mybphl, Tnfrsf22, Selenom, Nono, Mark2, Retreg1, Ccni, 2010109A12Rik,
Lrrn4, Rnf19a, Gsdma2, Itm2b, Crk, Slco4c1, Xrcc1, Spink1, Pinlyp, Parvb, Pvr, Sprr2a2, Sprr2a1, Bcl2l15, Ankrd40, Ccl27a, Flrt2, Rfesd, Zc3h12c, Traf4, Capn1, Sec14l1, Epb41l1, Zfp738, Ptpre,
Or5c1, Tmprss12, Gm13276, Nfatc2, Ndel1, Or52e19, Rnf138, Pemt, Adcy6, Nsmce1, Ncr1, Herpud1, Crebzf, Txnrd1, Ttc41, Bzw1, Igsf9, Flt3l, Upf3b, Calhm5, Or51a7, Aox1, Elmo2, Ccdc63, Tnfaip1,
Slx4ip, Mkks, Ift20, Traf3ip2, Ccdc89, Clic3, Dst, Unc13d, Gltp, Ccdc194, LOC100861978, Ccl27al, Ccl27b, Sprr2a3, Pepf, Gabarap, Ddx56, Bbx, Rbbp8nl, Ces2g, Ddit3, Clec12b, Pikfyve, Idh1, Plekhm3,
BC003965, Apobec3, Mynn, Smarcd3, Ncbp3, Stx5a, Tmem63c, Asprv1, Tbc1d15, Zcrb1, Pphln1, Mc5r, Tsn, Polr3gl, Rras2, Smim10l1, Gjb3, Duxbl1, Ankrd22, Tcf23, Nucb1, 1110002E22Rik, Gtpbp2, Usp18, Krt5,
Ivl, C130073F10Rik, Fam50b, Appl2, Txnip, Tmc6, Zfp112, Trim14, Hmox1, Kctd8, Clca4b, Kcnq5, Efna4, Acp5, Fam124b, Cstdc5, Uqcrq, Zscan26, Ubl7, Fam110a, Lgr5, Jpt1, Hmgn1, Fgf3, Tfe3,
Serpinb2, Camk2d, Slc1a2, Hnrnph2, Gla, Gadd45a, Wiz, Sos1, Mcph1, Pkm, Paip1, Ndufs4, Gsta13, Sipa1l2, Sft2d1, Pskh1, Cep70, Arl14, Kat7, Serpinb6c, Slc6a19, Srcap, Prcp, Ddias, Kcnk13,
Piwil4, Itpr3, Ccnt1, Rapgef6, Ebf2, Zfp982, Tmcc3, Cdk5rap2, Icam4, Eif3c, Kif21a, Elovl7, Jun, Sun2, Cyb5b, Gng14, Gp1ba, Ikbkg, Fam3a, Sec61b, Alg2, Rack1, Nepn, Mrpl16, Hic1,
N4bp3, Tcaim, Rybp, Rasgrp3, Gm39774, Myo1g, Mlip, Cd93, Kctd14, Isx, Ablim1, Gamt, Utp15, Gstm6, Ankra2, Rnf146, Ppp1r1a, Zfp91, Lpxn, Abcc6, Ankrd1, Napepld, Susd1, Rusf1, Plaur,
H2-T24, Ifi44l, Muc17, G2e3, Serbp1, H2bc15, H2ac15, Mtus1, Zzz3, Snx10, Lrrc73, Mbnl1, Cutc, Cox15, Kcnh7, Tfrc, Aasdh, Pdss1, Numb, Zbtb7a, Cwh43, Atat1, Mef2d, Ift46, Gas7,
Csf2, Clta, U2surp, Mki67, Slc19a2, Cbx2, Pof1b, Mpeg1, Carhsp1, Tafa3, Mrln, Megf9, Cep57, Slc2a3, Dapk3, Fam47e, Gmds, Dsg3, Flg2, Sh2b3, Npl, Prtg, Ldb1, Zfp268, Gm527,
Bud13, Acvr1, Tmem81, Or1o3, Tecr, Slc16a6, Arsg, Znhit2, Cer1, Adamts12, Gm51573, Cldn4, Rundc3a, Fam110c, Tnfaip8, Krtap10-34, Ppp1r2, Scd3, Psat1, Cnn3, Aoc1, Alkbh3, Kdm5d, Ncdn, Gtpbp4,
AU040320, Fhip2a, Cxcr2, Cdk12, Tpsg1, Shd, Atn1, Lamp1, Sack1b, Mrpl35, Prep, Fhdc1, Eno3, Cacng7, Avpr1b, Mrpl11, Cast, Abcf2, Gkn1, Aldh1a1, Slc39a8, Rps29, H4c18, Srpk2, Fam169b,
Prex1, Nudt18, Vstm2l, Tmod3, Slmap, Rraga, Dag1, Ctsf, Rex2, Gpn3, Gm9758, Fam216a, Ppip5k2, Polr2e, Gin1, Clec2f, Rrm2, Tigit, Slc39a4, Sh3tc2, Ccdc117, Rbm39, Borcs6, Evpl, Dock10,
Asb4, Tmem229b, Sh2d5, Rab5c, Xrcc4, Tmem167, Oxsm, Zcwpw1, Or13a19, Mepce, Cxcl13, Ctdsp2, Tmem200a, Nlrc3, Zfp280b, Gm21190, Defa6, Defa24, Slc10a6, Gm14137, Postn, Cmklr2, Ccdc174, Zrsr2-ps1, Commd1,
Slc16a13, Ptrhd1, Cenpo, Trp53bp1, Creld2, Alg12, H4f16, Rps23rg1, Krtap4-16, Ifnz, Tmbim6, Pank3, Kbtbd8, 4930562C15Rik, Zfp607b, Spic, Padi6, Gpatch1, Fbxl19, Dgke, Lct, Defb36, Il6st, Fubp3, Rsrp1,
Crlf3, Or5af1, Lgalsl, Dcaf11, Bach1, Rif1, Tex14, Spag9, Psmf1, Khk, Slc25a12, Gsta1, Cphx1, Ndufs2, Clcn4, Inf2, Fbxo40, Odad4, Uaca, Trip12, Hesx1, Fbxo36, Pkig, Or11m3, Cyp1b1,
Ctag2l1, Fbxo25, Spa17, Siae, Tns3, Arhgef15, Insig1, Cactin, Cdh2, Vps33b, Ggnbp2, Bcam, Tcstv1b, Dusp9, Rapgefl1, Pkd2l1, Sbf2, Arl6ip1, Tmem63a, Sulf1, S100a9, Kctd9, Cdca2, Nol6, Fech,
Cep55, Atp6v1f, Yeats4, Rbpms, Hjurp, A730008H23Rik, Prokr1, Polq, Cyp2s1, Tex261, Tbl1xr1, Styxl1, Mdh2, Atp11c, Zfp553, Qrich1, Prkag2, Man2a2, Denr, Cdc16, Rsrc2, Nos2, Kntc1, Gm5622, Cdc42bpb,
Pcdhgc4, Sord, Pmvk, Haspin, Mup17, Klhl22, Zfp623, C130050O18Rik, Actr5, Them5, Tbc1d24, Ackr3, Tnc, Shf, Kmt2a, Rab11a, Mdk, Lyl1, Eapp, Ccdc85c, Slc29a1, Cog2, Oasl2, Spata46, Pycr2,
Tcstv3, Psap, Parl, Miip, Fv1, Apoa2, Ahctf1, Tmem101, Reg4, Laptm4b, Gm13285, Gm13275, Dkkl1, Tfam, Flacc1, Gm13547, Glt6d1, Tas2r134, Serpinb9b, Ppme1, C2cd3, Tmem41b, Gdf2, Stau1, Ppp6c,
Cops8, Alyreffm8, Alyreffm7, Alyreffm6, Alyreffm5, Derl1, Hadh, Anxa1, Rnasek, Ampd3, Tcstv1a, Ppp1r8, Lix1, Msgn1, Epha4, Ltap1, Wnt2, Traf7, Spp1, Psg18, Il1rl1, Ift22, Dph5, Dnajc19, Rbm47,
Net1, Ctsm, Zfr, Lmna, H4c1, Ciz1, Rab27b, Kat2b, Enpep, Cwc22, H3c4, Plekha7, Mroh6, Atp6v0a1, Glyctk, Frrs1, Rbm15b, P2ry4, Niban2, Naa25, Kank3, Rab40c, Porcn, Gbf1, Fcer2a,
Cyyr1, Sumf2, Yod1, Tcte3, Rin3, Rap1gap, H3c15, H3c14, H2ac19, H2ac18, Dynlt2a2, Ermardl1, Dynlt2a3, Galnt2, Chst4, Celf2, Agtrap, Adam19, Trpv3, Dynlt2b, Stap2, Rnaseh2a, Pkn3, Mpnd, Diaph1,
Zfp595, Rab38, Rab21, Tmem40, Kcnk15, Hc, Edem3, Ttc39a, Serpina3i, Nsun3, Gpr39, B3galnt1, Arhgef17, Chst8, H2bc8, H2ac8, Fer1l5, D16Ertd472e, Zfp820, Tab1, Mtpap, Cxcl3, Il1f10, Gip, Arfip1,
Sucla2, Psmd5, Mrtfb, Emc9, Spry1, Rab27a, Mea1, Mcat, Klhdc3, Kdm4a, Tspyl1, Tef, Rpl8, Ifi27l2b, Bloc1s4, Pdhx, Apip, Pm20d2, Mecom, Carmil3, Txndc12, Ppp1r12a, Farsa, Btf3l4, Kif23,
Foxh1, Cstdc6, Crim1, Utp6, Nckap1, Kbtbd7, Epha3, Crem, Cox16, Arhgap28, Zfp747l1, Supt5, Sirt2, Or52e19b, Nt5dc3, Nfkbib, Mpp7, Dnajb2, Dab2ip, Ctag2l2, Corin, Api5, Spryd7, Hecw1, Hscb,
Chek2, Ankrd50, Wdr93, Prkx, Plin4, Pex11a, Mcf2l, Adgrf3, Tatdn2, Ptk6, Map1lc3b, Gabarapl2, Asb6, Ap1g1, Slc30a10, Prr18, Nkapl, Frs2, Bmpr1a, Nyx, Slc22a8, Havcr2, Krtap10-20, Hamp, Degs1,
Vit, Stag1, Smox, Or9s15, Cyp3a13, Ube2v2, Dennd2c, Commd10, Cebpb, Atad5, Snx22, Rnf225, Morn2, Lemd2, Isl1, Epgn, Dhx57, Mab21l3, Fbxo5, Elf5, B9d2, Zfp747, Ttc23, Slc7a1, Raf1,
Atg9b, Stxbp4, Klhdc9, Klhdc1, Gna15, Fbxw7, Cox11, Timp3, Slc25a25, Rnf224, Mvk, Mmab, Kcnk5, Fam124a, 1700008O03Rik, Trp63, Rnf145, Nek1, Fbxl4, Eif1b, C2cd4d, C1rl, Tbccd1, Serpinb11, Pik3cd,
Pcgf5, Pate2, Nuf2, Dnajb11, Ugt1a1, Serinc4, S100a11, Mapk6, Hypk, Trib3, Tnf, Strap, Or7e168, Mmp27, Gucy2g, Gm13290, Gm13289, Garnl3, Eif4a3, BC048403
